phosphoribosylaminoimidazolesuccinocarboxamide synthase activity
Schizosaccharomyces pombe, Gene Ontology annotations

Catalysis of the reaction: 5-amino-1-(5-phospho-D-ribosyl)imidazole-4-carboxylate + L-aspartate + ATP = (2S)-2-[5-amino-1-(5-phospho-beta-D-ribosyl)imidazole-4-carboxamido]succinate + ADP + 2 H+ + phosphate.

Identifier: GO:0004639
Parent terms: is a acid-amino acid ligase activity
Aspect: molecular function
Evidence codes: IBA biological aspect of ancestor; IDA direct assay; IEA electronic annotation

Genes annotated directly (1):
- ade7 (phosphoribosylaminoimidazolesuccinocarboxamide synthase): enables, IDA PMID:8346915; IEA; IBA
